Organism: Homo sapiens
Source: miEAA, NPInter mature

microRNAs (4):
- hsa-miR-138-2-3p
- hsa-miR-145-3p
- hsa-miR-431-5p
- hsa-miR-5195-3p

microRNA set: RNF32
